Organism: Homo sapiens
Source: Harmonizome dataset DepMap CRISPR Gene Dependency
Set type: cell line
Association: gene-cell line associations by sensitivity of cell line to gene knockdown
Measurement: relative cell proliferation

Genes (210):
CALM1, TENT4A, LANCL2, SUMF2, FKBP9, NPC2, ARID3C, PHKG1, NRARP, SSR4, CFAP90, SLC25A46, TPRG1, CYB5R5, ZNF727, LRRC57, RNF182, CLPP, SLC25A39, RNASET2, NUPR2, ABLIM2, TXN2, CTNND1, NPC1,
CXCL12, UNKL, CCDC85A, FEM1A, S100A11, CLPX, LHFPL4, SNAI2, MTERF4, SALL2, ZCCHC3, SEBOX, BST2, CHMP1B, INPP5K, CACNA1G, VPS8, SHISAL2A, SCNN1A, GAB1, ALOX15, KIF21B, TP63, GTF2I, LRIF1,
AVPR2, RANBP9, ACOT4, FXR1, RBBP7, UROC1, SCNN1G, SPATA31A3, SP7, CTNNA1, GGTLC1, PTPRF, SSR3, ATP6V0E1, NRN1L, H1-7, GPR45, ITGA3, MCUR1, GRHL2, KAZN, HTR3A, C1orf210, TAMALIN, FIGLA,
KCTD5, VPS37D, ZBTB34, EXOC4, SSR1, FGR, CIBAR2, MRPL1, CLDN4, DMKN, POLR3GL, CCDC51, MRC2, CCNJ, WDR4, BHLHA15, NEK9, PAEP, FAM234B, OR8K5, MCTP1, C2CD4B, SLC12A9, SSR2, SEL1L,
OLFM4, RPL41, RMND5A, VPS50, ITGB1, CLUH, MSRB1, TAPBPL, IQGAP1, MAB21L4, GPR84, PPP1R1A, ZNF514, SNX15, NKX2-1, LHFPL5, GJA4, OTX1, RREB1, STUM, SMCHD1, PTPN7, IL34, HAX1, MRPL2,
CLDN19, CACNB4, PKHD1, UCK1, HSD11B1, GPR158, AIPL1, SIPA1L2, SLC18A3, HOXD9, GCM2, SCRN2, BOD1L1, EVA1C, ERI1, MRPL44, HSP90AB1, FOXE3, WRAP53, TGFBRAP1, MRM3, SNX4, ACVR1B, CALN1, PSMD9,
FOXP1, SREK1IP1, ARID4B, CEP43, EVPLL, RSU1, ALG5, KLHL10, RNH1, TRAPPC2L, OR6A2, SLC29A4, CIMIP7, KRT77, CA3, PFDN4, LRRC61, SACK1H, BBLN, OR5AS1, PLK3, TMEM270, FANCA, MAPT, ANKRD18A,
RHBDF1, SOS2, CNOT10, SOS1, METTL2B, CENPU, MEMO1, CDH9, HECA, C5orf15, SLC6A9, COPS7A, METAP1D, KY, GP9, RGS20, CFAP410, CEBPD, MX1, GUCA2A, SPACDR, CTSE, GJC3, SPINK4, HSF4,
OR5D14, EXOC8, ERBB3, EXOC2, FGFR1OP2, OR10G3, DUSP23, LPO, THNSL2, MIPEP

Set: HSC1
Cutaneous Squamous Cell Carcinoma cell line (Cancer Dependency Map)
Link: https://depmap.org/portal/cell_line/ACH-001523
